Organism: Mus musculus
Source: MSigDB 2026.2.Mm, Mammalian Phenotype Ontology

Members (7):
Kl, Ank, Mgp, Lmna, Fbn1, Enpp1, Galnt3

Set: MP_CALCIFIED_AORTA
pathologic deposition of calcium salts in the aorta
Exact source: MP:0010522
